Organism: Dictyostelium discoideum
Source: Gene Ontology annotations
Aspect: biological process
Evidence codes: IBA biological aspect of ancestor

Genes annotated directly (1):
- cycK (hypothetical protein): involved in, IBA

Further genes annotated to more specific terms (5):
cdc73, cdk9-1, cdk9-2, DDB_G0278487, gtf2f1

GO term: positive regulation of DNA-templated transcription, elongation
Any process that activates or increases the frequency, rate or extent of transcription elongation, the extension of an RNA molecule after transcription initiation and promoter clearance by the addition of ribonucleotides catalyzed by a DNA-dependent RNA polymerase.
Identifier: GO:0032786
Synonyms: positive regulation of DNA-dependent transcription, elongation; positive regulation of transcription elongation, DNA-dependent
Parent terms: is a regulation of DNA-templated transcription elongation; is a positive regulation of DNA-templated transcription
Regulates: positively regulates DNA-templated transcription elongation
Child terms with annotated genes: positive regulation of transcription elongation by RNA polymerase II (5)
